# nuclear type mitochondrial complex I deficiency 16

Organism: Drosophila melanogaster
Source: Alliance of Genome Resources disease annotations
Evidence codes: IEA electronic annotation

A nuclear type mitochondrial complex I deficiency that has material basis in homozygous or compound heterozygous mutation in the NDUFAF5 gene on chromosome 20p12.1.

Associated genes (1):
- CG8067 (uncharacterized protein): implicated via orthology, IEA based on NDUFAF5 (Hsa)

Identifier: DOID:0112096
Synonyms: MC1DN16; NDUFAF5-RELATED CONDITION
Parent terms: is a autosomal recessive disease; is a nuclear type mitochondrial complex I deficiency
